Cell type: Interferon-stimulated gene-enriched capec (capifn), Lymph node
Species: Mus musculus
Database: singleCellBase
Papers: A molecular map of murine lymph node blood vascular endothelium at single cell resolution
Tissue: Lymph node

Markers, PMID 32732867 (5):
- Cxcl10 (C-X-C motif chemokine ligand 10)
- Cxcl9 (C-X-C motif chemokine ligand 9)
- Irf7 (interferon regulatory factor 7)
- Isg15 (ISG15 ubiquitin-like modifier)
- Lgals9 (lectin, galactose binding, soluble 9)
